uracil binding (GO:0002058)
Homo sapiens, miEAA, GO Annotations indirect mature

microRNAs (5):
- hsa-miR-124-3p
- hsa-miR-27a-3p
- hsa-miR-27b-3p
- hsa-miR-302b-3p
- hsa-miR-494-5p
